Organism: Mus musculus
Source: Mouse Genome Informatics, Mammalian Phenotype annotations of single-gene genotypes

Genes whose perturbation gives this phenotype (1):
- Letmd1 (LETM1 domain containing 1): Letmd1<em1Mbp>/Letmd1<em1Mbp> PMID:34910916

Phenotype: decreased susceptibility to xenobiotic induced hyperthermia
reduction in the expected increase  in body temperature following xenobiotic treatment to induced hyperthermia (eg. isopropanol)
Identifier: MP:0020522
Synonyms: resistance to xenobiotic induced hyperthermia
Parent terms: is a decreased physiological sensitivity to xenobiotic; is a abnormal adaptive thermogenesis
